# translation elongation factor activity

Organism: Pseudomonas aeruginosa PAO1
Source: Gene Ontology annotations
Aspect: molecular function
Evidence codes: IBA biological aspect of ancestor; IEA electronic annotation

Functions in chain elongation during polypeptide synthesis at the ribosome.

Genes annotated directly (3):
- efp (elongation factor P): enables, IEA; IBA
- tsf (elongation factor Ts): enables, IEA; IBA
- tufA (elongation factor Tu): enables, IEA; IBA

Genes annotated directly: enables, IEA (4):
fusA1 fusA2 lepA selB

Identifier: GO:0003746
Parent terms: is a translation factor activity
